# TG(22:2(13Z,16Z)/18:2(9Z,12Z)/18:3(9Z,12Z,15Z))

Organism: Homo sapiens
Source: Harmonizome dataset HMDB Metabolites of Enzymes
Set type: metabolite
Association: protein-metabolite associations by manual literature curation
Measurement: association by literature curation

Genes (34):
LIPG, APOB, LIPE, CPT1B, PNPLA3, CES1, LIPC, DGAT1, CPT2, MTTP, APOA1, LPL, CD36, CETP, CEL, MOGAT1, APOA4, PNLIP, PNLIPRP2, CPT1A, MOGAT3, APOE, APOC3, PNLIPRP1, MOGAT2,
LIPA, MGLL, APOA5, LIPF, PNPLA4, DGAT2, PLB1, P4HB, SLC27A1

Link: http://www.hmdb.ca/metabolites/HMDB54494
